Organism: Homo sapiens
Source: Harmonizome dataset HMDB Metabolites of Enzymes
Set type: metabolite
Association: protein-metabolite associations by manual literature curation
Measurement: association by literature curation

Genes (34):
CETP, PNLIPRP1, PNPLA4, MGLL, CPT1B, DGAT1, LIPF, APOA5, LIPG, CD36, MOGAT2, PNLIPRP2, CEL, P4HB, LIPC, PNLIP, MOGAT1, CPT2, APOB, APOE, CES1, APOA1, LIPE, MTTP, APOA4,
MOGAT3, LIPA, PNPLA3, PLB1, SLC27A1, APOC3, DGAT2, LPL, CPT1A

Gene set: TG(15:0/20:3n6/20:4(5Z,8Z,11Z,14Z))
Link: http://www.hmdb.ca/metabolites/HMDB43500
